Organism: Homo sapiens
Source: Enrichr library Virus-Host PPI P-HIPSTer 2020
Set type: human proteins that interact, or are predicted to interact, with a virus or viral protein
Resource: http://phipster.org/

Genes (9):
ATM, BRCA1, ELAVL1, GRB2, PFAS, SRC, STAT1, STAT3, VCAM1

Set: Cyclovirus PK6197 capsid protein (gene: cap)
